Hepatitis C
Homo sapiens, miEAA, miRPathDB KEGG mature

microRNAs (60):
- hsa-miR-106a-5p
- hsa-miR-185-5p
- hsa-miR-4527
- hsa-miR-34a-5p
- hsa-miR-663a
- hsa-miR-574-3p
- hsa-miR-19a-3p
- hsa-miR-422a
- hsa-miR-200a-3p
- hsa-miR-125a-5p
- hsa-miR-30a-5p
- hsa-miR-132-3p
- hsa-miR-17-5p
- hsa-miR-223-3p
- hsa-miR-708-5p
- hsa-miR-346
- hsa-miR-124-3p
- hsa-miR-6503-5p
- hsa-miR-4689
- hsa-miR-208a-3p
- hsa-miR-146b-5p
- hsa-miR-125b-5p
- hsa-miR-1183
- hsa-miR-199a-5p
- hsa-miR-892b
- hsa-miR-133b
- hsa-miR-365a-3p
- hsa-miR-668-3p
- hsa-miR-451a
- hsa-miR-139-5p
- hsa-miR-203a-3p
- hsa-miR-206
- hsa-miR-143-3p
- hsa-miR-146a-5p
- hsa-miR-145-5p
- hsa-miR-3134
- hsa-miR-499a-5p
- hsa-miR-4632-3p
- hsa-miR-29a-3p
- hsa-miR-2117
- hsa-miR-126-3p
- hsa-miR-4643
- hsa-miR-585-3p
- hsa-miR-27a-3p
- hsa-let-7a-5p
- hsa-miR-221-3p
- hsa-miR-196b-5p
- hsa-miR-5003-5p
- hsa-miR-7-5p
- hsa-miR-148a-3p
- hsa-miR-10b-5p
- hsa-miR-9-3p
- hsa-miR-208b-3p
- hsa-miR-29b-3p
- hsa-miR-4789-5p
- hsa-miR-1178-3p
- hsa-miR-155-5p
- hsa-miR-381-5p
- hsa-miR-2054
- hsa-miR-152-3p
